GO term: purine nucleobase transmembrane transport
Species: Mus musculus
Database: Gene Ontology annotations
Description: The process in which a purine nucleobase is transported across a membrane.
Identifier: GO:1904823
Parent terms: is a purine nucleobase transport; is a purine-containing compound transmembrane transport
Child terms with annotated genes: guanine transmembrane transport (4)
Aspect: biological process
Evidence codes: IEA electronic annotation; ISO sequence orthology; ISS sequence or structural similarity

Genes annotated directly (8):
- Aqp9 (aquaporin 9): involved in, IEA
- Slc28a1 (solute carrier family 28 (sodium-coupled nucleoside transporter), member 1): involved in, IEA
- Slc28a2 (solute carrier family 28 (sodium-coupled nucleoside transporter), member 2): involved in, ISO
- Slc28a2b (solute carrier family 28 member 2b): involved in, ISO
- Slc28a3 (solute carrier family 28 (sodium-coupled nucleoside transporter), member 3): involved in, IEA
- Slc29a1 (solute carrier family 29 (nucleoside transporters), member 1): involved in, ISS; IEA; ISO
- Slc29a2 (solute carrier family 29 (nucleoside transporters), member 2): involved in, ISS; IEA; ISO
- Slc29a3 (solute carrier family 29 (nucleoside transporters), member 3): involved in, ISS; IEA; ISO

Further genes annotated to more specific terms (1):
Slc43a3
